Relations of Homo sapiens PPAT in curated interaction databases, through Pathway Commons

PPAT interacts with ARHGAP1 (BioGRID) [PMID 26344197]; ATXN1 (IntAct/BioGRID) [PMID 23275563]; B2M (IntAct/BioGRID) [PMID 28514442, 33961781]; CARM1 (BioGRID) [PMID 22863883]; CARS1 (BioGRID) [PMID 22863883]; CCNF (BioGRID) [PMID 36114006]; CCZ1 (BioGRID) [PMID 26186194]; CCZ1B (BioGRID) [PMID 26186194]; CFTR (IntAct) [PMID 36012204]; CIAO1 (BioGRID) [PMID 23891004]; CIAO2B (IntAct/BioGRID) [PMID 23891004, 28178521]; CPSF7 (BioGRID) [PMID 35831314]; CRY1 (BioGRID) [PMID 25756610]; CUL3 (BioGRID) [PMID 35563538]; EGLN3 (BioGRID) [PMID 26972000]; ESR2 (BioGRID) [PMID 29509190]; FAM114A1 (BioGRID) [PMID 22863883]; FBXW11 (BioGRID) [PMID 25515538]; G6PD (BioGRID) [PMID 26186194]; GART (BioGRID) [PMID 22863883, 26344197]; HAX1 (BioGRID) [PMID 32877691]; HDAC3 (BioGRID) [PMID 26186194]; HLA-A (IntAct) [PMID 34591642]; HPRT1 (BioGRID) [PMID 26344197]; HSPA4 (BioGRID) [PMID 22863883].
PPAT interacts with ILK (BioGRID) [PMID 22863883]; IMPDH2 (BioGRID) [PMID 26344197]; LRRK2 (IntAct) [PMID 31046837]; MCM3 (BioGRID) [PMID 22939629]; MEA1 (BioGRID) [PMID 22863883]; MMS19 (IntAct/BioGRID) [PMID 22678361, 22678362, 28178521]; NPEPL1 (BioGRID) [PMID 26344197]; NTRK1 (BioGRID) [PMID 25921289]; NUDT5 (IntAct/BioGRID) [PMID 28514442, 33961781]; OGT (BioGRID) [PMID 32994395]; OTUB1 (IntAct) [PMID 26752685]; PAK1 (BioGRID) [PMID 26344197]; PARVA (BioGRID) [PMID 22863883]; PFAS (BioGRID) [PMID 26344197]; PHB1 (BioGRID) [PMID 27025967]; PLEKHA4 (BioGRID) [PMID 31091453]; PPP2CA (BioGRID) [PMID 26344197]; PRKN (BioGRID) [PMID 35256949, 35509820]; PRMT1 (BioGRID) [PMID 34728620]; PRPS1 (BioGRID) [PMID 26344197]; PRPS2 (BioGRID) [PMID 26344197]; RANBP3 (BioGRID) [PMID 22863883]; RECQL4 (BioGRID) [PMID 29229926]; RO60 (BioGRID) [PMID 22863883]; RSU1 (BioGRID) [PMID 22863883].
PPAT interacts with SELENOI (IntAct/BioGRID) [PMID 21988832]; SHMT1 (BioGRID) [PMID 26344197]; SMURF1 (BioGRID) [PMID 23184937, 34662580]; SNX2 (BioGRID) [PMID 26344197]; STAU1 (BioGRID) [PMID 30948266]; TENT5C (BioGRID) [PMID 32963011]; TRIM67 (BioGRID) [PMID 36215168]; TYMS (BioGRID) [PMID 26344197]; ZDHHC5 (IntAct) [PMID 31402609]; ZRANB1 (BioGRID) [PMID 35944360].